# THAP5 (THAP domain containing 5)

Organism: Homo sapiens
Source: ChEA3 tissue library, liver
Content: genes co-expressed with the factor in samples of this tissue

Co-expressed genes (300):
IL1RAPL2, RP5-1166A24.1, VNN1, OR13C7, RP3-406A7.5, RPL39P29, RP11-438N5.4, RP11-13A1.2, MTATP6P19, RP11-457P14.6, RP11-6C10.1, RP11-592P9.3, AC000362.1, RP11-427E4.1, TRAJ10, RP11-395G17.1, CTD-2533K21.2, LSM3P4, RPL17P43, LARP1BP2, GNG5B, SNRPGP12, RP5-934G17.6, AC024067.1, RP11-108M11.3,
RP11-570P14.1, AL672296.1, TRAJ14, RP1-81D8.5, RP3-466I7.1, CTD-2272G21.2, GPR33, PIGUP1, GTPBP10, RP11-760D2.12, MYL6P4, DNAJB9, PROX1, LL0XNC01-138C3.2, RP11-485C11.1, RP11-378J18.6, RP11-852E15.1, RP3-382I10.3, AC093166.2, RPL21P50, RP11-317F20.2, TRGV6, SNTN, ACTR3C, RP11-55K22.2,
STRN3, PAICSP5, GABRG1, RBBP5, TRIP11, HSPE1P21, RPS15AP11, BCLAF1P2, NKIRAS1, RNF133, PNPLA8, AVPR1A, FAM185A, RP11-169K17.2, KICS2, RP11-38G5.3, OR52B6, ARV1, AMD1P2, PARP1P1, RLIG1, MRPL32, AC000374.1, AC079781.8, RPL7L1P9,
PSMC2, RP11-568G11.5, CPED1, RP4-576H24.4, RP11-751K21.1, C11orf71, MTCO2P15, UBE2CP3, MTATP6P11, MARK3P1, NRXN1, IMMP1LP1, NOC3L, AC004022.7, CFTRP1, MTCO1P55, CTBS, AC005588.2, LRRC18, ORC5, RP11-210K20.6, SDE2, UTP25, RP5-1163L11.2, LRRN3,
TSPYL1, ADORA2BP1, ACOT4, TRAJ45, HSBP1P1, AL137164.1, TRNT1, FAM180A, RP1-19N1.1, RP11-326A13.3, FLT1P1, GS1-124K5.7, RP11-335E14.1, TCEA1P2, ADAD1P2, RP11-123C21.1, ELAC1, RP11-29H23.6, NAMPT, COX4I1P1, CCDC126, RNF148, LL0XNC01-116E7.5, SUMO2P10, AC004022.8,
RP11-12A20.12, RP11-332O19.2, TOMM20P1, SRFBP1, EDEM3, CNIH1, MTND3P4, CTC-441N14.4, ZNF800, RP11-638I2.10, CTD-2540L5.9, LYRM7, ETFRF1, SERPINA10, AC096921.2, TRAJ1, NDUFAF1, RP11-750I4.2, UCHL5, RRP15, AC011998.2, HINT2P1, RP11-440E5.1, HNRNPA1P76, TMBIM4,
ING3, PUS3, GASK1A, IL7, SUGCT, CMTM6, WDR36, RP1-95L4.4, RP11-539G18.1, NUDCD2, AC007790.4, HGF, PIGP, KIN, IMMP2L, NDUFB5, NUBPL, RP3-415N12.1, RP3-521E19.3, OR2A3P, RP11-54F2.1, BMPER, RPL7P39, GPATCH11, CD207,
MTCO2P11, MTND4LP24, STYX, MRPS33, RP11-156P1.2, RP13-1056D16.2, RP11-829H16.5, CRPPA, HMGN1P10, DPY19L1P2, RP11-195F19.29, RP11-307I2.1, MTCYBP24, OR7A19P, RP11-10L12.1, ODR4, GLIPR1L1, CRIPTOP6, SMIM30, OR7E163P, RPSAP60, AIG1, ZC2HC1C, HNRNPA1P72, ZNF277,
WDR5B, ZW10, RP11-136C24.1, PEX3, MTND6P32, SLC16A7, RWDD1, MTND5P14, PON3, ZNF684, SLC24A4, AC114755.7, BRAFP1, COX11, SLITRK3, PTGR2, RUNDC3B, POU6F2, ECHDC1, BET1, CAAP1, PPIAP10, NDUFB5P2, MAP3K5, RPS26P31,
CTB-159G17.4, GTF2B, RPF2, DMRTA1, NDUFA5, RP11-565J7.1, PBOV1, RP3-406A7.3, THAP12P7, CEP57L1, ADK, TMEM116, PLEKHA3, SETP17, CTNNA3, UBE2D3P2, SPMIP3, RBM7, OXNAD1, CYP20A1, EIF4BP6, FCF1P7, GDF2, NUP35, SCRN3,
RPP30, RP11-815I9.5, AC004980.10, CPNE8, TMEM106B, AFG1L, ARG1, RSBN1L, TXNL1, SRP68P3, TRMT10A, ETFBKMT, TMEM218, PLGRKT, RPL7P43, UBE2V2P4, LRRC2, TGIF2P1, TEX30, SDHD, GOLGA4, H2AZP4, AK9, AGBL4, LSM3,
TPD52L1, OXSM, SP140L, TVP23CP1, EIF2S1, TPMT, PEX7, MTRES1, PIBF1, AC124914.3, RP11-163G10.4, HIBCH, COL6A6, COLEC10, KRR1, MCEE, CCL24, ALDH6A1, RP11-478C6.4, THAP6, ISOC1, PCGF6, CRADD, MRPL42, GRM8
